glycerol-3-phosphate shuttle
Candida albicans SC5314, Gene Ontology annotations

The process of transferring reducing equivalents from NADH in the cytosol into the mitochondria via glycerol-3-phosphate. Cytosolic glycerol-3-phosphate dehydrogenase uses NADH to convert dihydroxyacetone phosphate (DHAP) to glycerol-3-phosphate (G3P) in the cytosol; G3P then diffuses into the mitochondria where mitochondrial glycerol-3-phosphate dehydrogenase uses FAD to convert G3P back to DHAP; the electrons on the reduced FADH2 are then available for use in the electron transport chain, and DHAP returns to the cytosol to complete the cycle.

Identifier: GO:0006127
Synonyms: glycerol phosphate shuttle; glycerophosphate shuttle
Parent terms: is a NAD+ metabolic process
Aspect: biological process
Evidence codes: IBA biological aspect of ancestor

Genes annotated directly (1):
- GUT2 (glycerol-3-phosphate dehydrogenase): involved in, IBA
